Disease: BH4-deficient hyperphenylalaninemia D
Species: Rattus norvegicus
Database: Alliance of Genome Resources disease annotations
Description: A tetrahydrobiopterin (BH4)-deficient hyperphenylalaninemia that is characterized by mild transient hyperphenylalaninemia often detected by newborn screening and that has material basis in homozygous or compound heterozygous mutation in the PCBD gene, which encodes an enzyme involved in the salvage pathway for BH4, on chromosome 10q22.
Identifier: DOID:0081131
Synonyms: CADH deficiency; HPABH4D; HYPERPHENYLALANINEMIA, TETRAHYDROBIOPTERIN-DEFICIENT, DUE TO PTERIN-4-ALPHA-CARBINOLAMINE DEHYDRATASE DEFICIENCY; Hyperphenylalaninemia with Primapterinuria; PCBD DEFICIENCY; pterin-4 alpha-carbinolamine dehydratase 1 deficiency
Parent terms: is a autosomal recessive disease; is a tetrahydrobiopterin (BH4)-deficient hyperphenylalaninemia; is a phenylketonuria
Evidence codes: IEA electronic annotation

Associated genes (1):
- Pcbd1 (pterin-4 alpha-carbinolamine dehydratase 1): implicated via orthology, IEA based on PCBD1 (Hsa)
